# RREB1 (ras responsive element binding protein 1)

Organism: Homo sapiens
Source: ChEA3 tissue library, hematopoietic
Content: genes co-expressed with the factor in samples of this tissue

Co-expressed genes (300):
AC009948.7, POU5F1P5, RP13-685P2.8, IRAG1, TMEM9B, CH507-9B2.1, SFXN5, RP11-17E4.1, BP-21201H5.1, C19orf44, RPL27AP8, LRRC37B, GFM2, AC090286.2, OR7M1P, NOTCH2NLA, CCDC180, APBA2, CHRNA7, SLC23A2, KB-1073A2.1, U51561.1, SLC25A27, RP11-382A20.3, KIF9,
SEC16A, SAMD4B, RP11-927P21.6, CDHR5, ISX, CTB-134H23.2, TM4SF1, RP13-1056D16.2, OR6R2P, AL589743.1, RPL21P134, H2AC21, ACER2, KCNQ5, PTRH2, EXOSC7, RP11-33I11.3, MDN1, ZEB2, METTL21AP1, H2AC12, ALYREF, C1orf21, CASP6, TYRO3P,
EIF2S2P3, RBM15, RNF152P1, MARCKSL1P1, PTX4, FYCO1, RP11-613M10.9, MTMR9, RP11-1H8.1, RP11-568G11.5, H2AC19, RP11-459O16.7, UBR4, SLC38A12, GAPDHP75, PLEKHM1P1, H3C15, H3C14, RP11-146D12.6, RP11-327I22.3, BLTP2, TMPPE, SCAF4, PLCG2, RP11-767L7.2,
METAP1D, ZNF714, CDCA4P4, CIART, RP11-506H20.2, ANKRD37, CREBBP, RBM33, TRBV5-3, ZFHX3, TRIP12, ARFGEF2, ITPR1, RPTOR, DNAJB13, RP11-666F17.2, RP11-248B24.5, HMGN1P14, EMX2, SLC47A2, AP000347.2, TNRC18, OR6L2P, DENND3, DNM1P38,
TRIM72, H3C2, CICP16, FHIP2B, LMO3, H2BC18, AP000769.1, AP1G1, NUTM2G, CAD, CTDP1, H1-4, ERCC6L2, SUPT6H, H3C11, MFSD1P1, OPRK1, POLHP1, MTMR12, HCFC1, HTT, LA16C-60G3.7, VPS37B, DOCK7, INPP5D,
H2AC18, RPS19P3, ZNF66, HIPK1, AP004290.1, H2AC13, SLC25A48, TNPO2, CCNYL1, MXD4, CTF1, GCM1, ZNF460, HECW2, GNPTAB, AC090945.1, NCR3LG1, MLECP1, CDK12, LYST, AC004386.4, PCDHB19P, RP11-151H2.1, HOXB3, KMT2D,
PPM1N, RIC8A, PZP2P, H3C9P, RALGAPA2, MTCO1P2, GK2, FNDC3B, PDE3B, AGO2, ANKRD39, SCUBE1, HES7, MTHFD2P1, VAPA, RP11-239C9.1, CCND2, FLRT1, SRFBP1, HUWE1, CELF4, RHOXF2B, JARID2, TMEM107, CHRNG,
CCDC8, H2AC7, BCL10, RP5-875O13.6, TAS2R64P, KRT8P46, ARF1P2, JUND, AC009303.3, DGCR8, CACNA1A, DYNC1H1, AKAP8, FOXK2, TEKT1, CHRFAM7A, CTC-559E9.2, BLTP1, FAM110D, POLR1A, RP11-174F8.1, MINDY3, CELF5, FHIP2A, PRKDC,
AC073150.6, GMCL1, NAGPA, ZNF354B, CCDC88A, RNF220, RPS3AP46, MAP10, SNX18P1Y, ZXDC, ADHFE1, RP11-348H3.2, ADRB1, ANKRD30BL, ARHGAP10, RP11-823P9.3, H2AC17, H2AC8, RIMBP3C, RP3-522J7.5, CTB-159G17.4, DNM1P47, PEAK1, ESYT2, EPHB1,
RP11-225N10.3, ARFGEF1, TMEM268, REM2, OR11M1P, U82670.9, UGCG, ATP8B4, AMBN, DYRK1A, NPHP4, CSKMT, RP11-1023L17.2, MATCAP2, GBP1P1, DUSP8P5, FOXK1, WASH5P, H2AC20, SOWAHB, NRSN1, ZNF444, CCNL1, DPP9, SLC17A9,
THUMPD2, CDC42EP3P1, RORA, RXFP4, CHST5, SRSF4, RP11-216N14.7, MUS81, UBTFL9, SEH1L, ALMS1, ZNF619P1, HINT3, RAB11FIP1, RERE, BLTP3A, AC064850.4, TONSL, NPM1P14, AC091493.1, RP4-714D9.4, KMT2E, GRIA4, SCAND3, MTND2P29,
SNHG32, RUSC1, TPM3P9, CH17-472G23.2, RP11-345J4.3, TET3, RP11-493G17.4, CTC1, SEC24B, PALMD, ATXN7, YDJC, EXD3, CFAP157, GCN1, UGGT1, CNIH2, TMC5, AC124914.3, JMJD7-PLA2G4B, PDGFA, SHANK3, ARHGEF11, TRIM52, EFR3B
